Organism: Mus musculus
Source: Gene Ontology annotations
Aspect: biological process
Evidence codes: IBA biological aspect of ancestor; IEA electronic annotation; IGI genetic interaction; IMP mutant phenotype; TAS traceable author statement

Genes annotated directly (4):
- Eps8 (EGFR pathway substrate 8): involved in, IMP PMID:21236676
- Myo3b (myosin IIIB): involved in, IGI with Myo3a (part of sensory perception of sound; part of auditory receptor cell stereocilium organization; occurs in cochlear inner hair cell) PMID:26754646; IGI with Myo3a (part of sensory perception of sound; part of auditory receptor cell stereocilium organization; occurs in cochlear outer hair cell) PMID:26754646; IMP (part of sensory perception of sound; part of auditory receptor cell stereocilium organization; occurs in cochlear inner hair cell) PMID:26754646; IMP (part of sensory perception of sound; part of auditory receptor cell stereocilium organization; occurs in cochlear outer hair cell) PMID:26754646; 2 more
- Neb (nebulin): acts upstream of or within, TAS PMID:8618961
- Myo3a (myosin IIIA): involved in, IGI with Myo3b (part of sensory perception of sound; part of auditory receptor cell stereocilium organization; occurs in cochlear inner hair cell) PMID:26754646; IGI with Myo3b (part of sensory perception of sound; part of auditory receptor cell stereocilium organization; occurs in cochlear outer hair cell) PMID:26754646; IMP (part of sensory perception of sound; part of auditory receptor cell stereocilium organization; occurs in cochlear inner hair cell) PMID:26754646; IMP (part of sensory perception of sound; part of auditory receptor cell stereocilium organization; occurs in cochlear outer hair cell) PMID:26754646; 2 more

Further genes annotated to more specific terms (154):
Cdc42ep4, Actr3, Cotl1, Rasa1, Pik3ca, Gba2, Capza2, Cfl1, Evl, Nck2, Sh3bp1, Ppp1r9a, Cyria, Hip1r, Rictor, Pfn1, Arhgap18, Fhod3, Dbn1, Arhgap28, Actn2, Cyfip2, Kirrel1, Capn1, Specc1l,
Tmod4, Icam1, Grb2, Wdr1, Washc1, Ccl24, Tpm1, Vill, Map3k1, Naa80, Arhgap35, Avil, Gm14137, Pdxp, Ccl26, Kank3, Cracd, Hax1, Fchsd2, Cdc42ep5, Arpc5l, Cdc42ep2, Nckap1, Baiap2l1, Tmsb4x,
Svil, Dlg1, Add1, Bbs4, Vil1, Bag4, Cyrib, Rac1, Dstn, Baiap2, Lmod2, Rhoa, Mlst8, Arfgef1, Cdc42ep1, Daam2, Myadm, Eln, Mtor, Capza1, F2rl1, Plek, Kank2, Tmod2, Prkce,
Slit2, Kank1, Fchsd1, Capg, Ccl11, Lats1, Cyfip1, Plekhg2, Fer, Arhgap40, Scin, Tmsb15b2, Was, Lmod1, Plekhh2, Carmil1, Pfn2, Mtpn, Hcls1, Bin1, Ssh1, Prkcd, Carmil2, Mrtfa, Cit,
Add2, Esam, Add3, Cdc42ep3, Shroom2, Brk1, Arpc5, Lmod3, Twf2, Pecam1, Prex1, Abitram, Rdx, Coro1a, Myo1c, Clec2i, Kank4, Sema5a, Ccl21a, Arf6, Dbnl, Nckap1l, Capza1b, Pak3, Gsn,
Cfl2, Ptk2b, Arpc2, Csf3, Capza3, Nck1, Ssh3, Capzb, Mkks, Pycard, Baiap2l2, Swap70, Flii, Fmn1, Lima1, Nphs1, Snx9, Vasp, Cttn, Tmod1, Pfn5, Pik3r2, Ccl21b, Ssh2, Tlr2,
Twf1, Alox15, Tmod3, Pfn3

GO term: regulation of actin filament length
Any process that controls the length of actin filaments in a cell.
Identifier: GO:0030832
Parent terms: is a regulation of cellular component size; is a regulation of actin cytoskeleton organization
Child terms with annotated genes: regulation of actin polymerization or depolymerization (155)
